# jasmonyl-Ile conjugate hydrolase activity

Organism: Arabidopsis thaliana
Source: Gene Ontology annotations
Aspect: molecular function
Evidence codes: IMP mutant phenotype

Catalysis of the reaction: jasmonyl-Ile + H2O = jasmonic acid + L-isoleucine.

Genes annotated directly (1):
- ILL6 (IAA-amino acid hydrolase ILR1-like 6): enables, IMP PMID:23943861

Identifier: GO:1990206
Parent terms: is a hydrolase activity, acting on carbon-nitrogen (but not peptide) bonds
